Gene list: Intravascular hemolysis
Species: Homo sapiens
Database: Enrichr library DisGeNET
Set type: genes associated with a disease
Resource: https://www.disgenet.org

Genes (13):
HMOX1 F3 ATP7A SOD1 CD163 CD55 SLC40A1 G6PD GPI HP PIGM PIGA CD59
